Gene list: Oxidative Phosphorylation (GO:0006119)
Species: Homo sapiens
Database: Enrichr library GO Biological Process 2026
Set type: genes annotated to a Gene Ontology biological process
Resource: http://www.geneontology.org/

Genes (72):
ATP5F1A, ATP5F1B, ATP5F1C, ATP5F1D, ATP5F1E, ATP5ME, ATP5MF, ATP5MG, ATP5PB, ATP5PD, ATP5PF, ATP5PO, C2orf69, COX7A1, COX7A2, MIMS2, MT-ATP6, MT-ATP8, MT-CO2, MT-ND1, MT-ND2, MT-ND3, MT-ND4, MT-ND4L, MT-ND5,
MT-ND6, NDUFA1, NDUFA10, NDUFA11, NDUFA12, NDUFA13, NDUFA2, NDUFA3, NDUFA5, NDUFA6, NDUFA7, NDUFA8, NDUFA9, NDUFAB1, NDUFB1, NDUFB10, NDUFB11, NDUFB2, NDUFB3, NDUFB4, NDUFB5, NDUFB6, NDUFB7, NDUFB8, NDUFB9,
NDUFC1, NDUFC2, NDUFS1, NDUFS2, NDUFS3, NDUFS4, NDUFS5, NDUFS6, NDUFS7, NDUFS8, NDUFV1, NDUFV2, NDUFV3, SDHA, SDHB, SDHC, SDHD, SLC25A51, UQCRB, UQCRC1, UQCRC2, UQCRH
